# GO0016712 oxidoreductase activity with incorporation or reduction of molecular oxygen reduced flavin or flavoprotein

Organism: Rattus norvegicus
Source: miEAA, miRWalk GO mature

microRNAs (2):
rno-miR-126a-3p rno-miR-126a-5p
